Organism: Mus musculus
Source: MSigDB 2026.2.Mm, Mammalian Phenotype Ontology

Members (51):
Fancf Lgr4 Rfxap Kctd1 Dsc2 Sh3pxd2b Spns2 B230219D22Rik Barx2 Lmx1b Foxe3 Frem2 Cxcr2 Fign Ifnar1 Bmal1 Ppp1r13l Ppip5k2 Plg Dstn Foxc1 Pax6 Kat14 Tmem87a Nadsyn1
Plekha5 Klhl20 Ccr5 Myh9 Nfil3 Sirt6 Fbn2 Nodal Amotl2 Col4a1 Awat2 Col6a3 Eda Ubac1 Vegfb Mcph1 Ehf Ifng Ace2 Foxn1 Pgf Limk2 Stk35 Flt1 Ing5
Inhbb

Gene list: MP_CORNEA_VASCULARIZATION
formation of blood vessels in the cornea, which normally lacks vessels
Exact source: MP:0005542
